Relations of Homo sapiens PLP2 in curated interaction databases, through Pathway Commons

PLP2 interacts with APOA1 (IntAct) [PMID 33845483]; AQP2 (BioGRID) [PMID 28931009]; AQP3 (IntAct/BioGRID) [PMID 32296183]; AQP8 (IntAct/BioGRID) [PMID 32296183]; ARFIP2 (IntAct/BioGRID) [PMID 32296183]; ASGR2 (IntAct/BioGRID) [PMID 32296183]; ATP5PF (IntAct/BioGRID) [PMID 32296183]; BCAP31 (HPRD) [PMID 12529377]; BIK (IntAct/BioGRID) [PMID 32296183]; BNIP3 (IntAct/BioGRID) [PMID 32296183]; CCR1 (BIND/IntAct/BioGRID/HPRD) [PMID 15474493, 33961781]; CD2BP2 (BioGRID) [PMID 22939629]; CD53 (IntAct/BioGRID) [PMID 32296183]; CD79A (IntAct/BioGRID) [PMID 32296183]; CEP290 (IntAct/BioGRID) [PMID 26638075]; CERS4 (IntAct/BioGRID) [PMID 32296183]; CIAO2A (IntAct/BioGRID) [PMID 32296183]; CLDN5 (IntAct/BioGRID) [PMID 32296183]; CLN8 (BioGRID) [PMID 23142642]; CPLX4 (IntAct/BioGRID) [PMID 32296183]; CRB3 (IntAct/BioGRID) [PMID 32296183]; CREB3L1 (IntAct/BioGRID) [PMID 32296183]; CSGALNACT1 (BioGRID) [PMID 33961781]; CTBP1 (IntAct) [PMID 31041561]; CYB561 (IntAct/BioGRID) [PMID 32296183].
PLP2 interacts with CYBC1 (IntAct/BioGRID) [PMID 32296183]; CYBRD1 (IntAct/BioGRID) [PMID 32296183]; DARS2 (IntAct/BioGRID) [PMID 32296183]; DHODH (BioGRID) [PMID 22939629]; DLGAP4 (HPRD) [PMID 16169070]; DNAJC1 (IntAct/BioGRID) [PMID 32296183]; EBP (IntAct/BioGRID) [PMID 32296183]; ELOVL5 (IntAct/BioGRID) [PMID 32296183]; ELP1 (BioGRID/HPRD) [PMID 16169070]; EMP3 (IntAct) [PMID 30614533]; EVI2A (IntAct/BioGRID) [PMID 32296183]; EZH2 (BioGRID) [PMID 36517590]; FAM209A (IntAct/BioGRID) [PMID 32296183]; FAM210B (IntAct/BioGRID) [PMID 32296183]; FATE1 (IntAct/BioGRID) [PMID 32296183]; FCER1G (BioGRID) [PMID 32296183]; FNDC9 (IntAct/BioGRID) [PMID 32296183]; GPR151 (IntAct/BioGRID) [PMID 32296183]; GPX8 (IntAct/BioGRID) [PMID 32296183]; HNRNPF (BioGRID) [PMID 22939629]; HSBP1L1 (IntAct/BioGRID) [PMID 32296183]; HSD17B10 (IntAct/BioGRID) [PMID 29128334]; HSD17B11 (IntAct/BioGRID) [PMID 32296183]; HSD17B13 (IntAct/BioGRID) [PMID 32296183]; IKBKE (IntAct) [PMID 17353931].
PLP2 interacts with ILF3 (BioGRID) [PMID 22939629]; KASH5 (IntAct/BioGRID) [PMID 25416956]; KDELR2 (BioGRID) [PMID 33961781]; LACC1 (IntAct/BioGRID) [PMID 26186194, 28514442]; LAGE3 (BioGRID) [PMID 22939629]; LHFPL1 (IntAct/BioGRID) [PMID 32296183]; LHFPL5 (IntAct/BioGRID) [PMID 32296183]; LMNA (BioGRID) [PMID 24623722]; LRRC4C (IntAct/BioGRID) [PMID 32296183]; MGST3 (IntAct/BioGRID) [PMID 32296183]; MRPL30 (BioGRID) [PMID 22939629]; MRPL41 (BioGRID) [PMID 22939629]; MRPL57 (BioGRID) [PMID 22939629]; MRPL9 (BioGRID) [PMID 22939629]; NDRG4 (IntAct/BioGRID) [PMID 32296183]; NUDCD2 (BioGRID) [PMID 22939629]; PACC1 (IntAct/BioGRID) [PMID 32296183]; PDZK1IP1 (IntAct/BioGRID) [PMID 32296183]; PEMT (BioGRID) [PMID 33961781]; PIGP (IntAct/BioGRID) [PMID 32296183]; PRKAB1 (IntAct) [PMID 17353931]; PROM1 (IntAct) [PMID 23084749]; PSCA (BioGRID) [PMID 32296183]; PTCD3 (BioGRID) [PMID 22939629]; PTGES (IntAct/BioGRID) [PMID 32296183].
PLP2 interacts with PVR (IntAct/BioGRID) [PMID 32296183]; REEP4 (IntAct/BioGRID) [PMID 32296183]; RETREG3 (IntAct/BioGRID) [PMID 32296183]; RNF4 (BioGRID) [PMID 29180619]; RNF5 (IntAct/BioGRID) [PMID 32296183]; RPL11 (BioGRID) [PMID 35073964]; RPN2 (BioGRID) [PMID 36168628]; S100A11 (BioGRID) [PMID 22939629]; SAR1A (IntAct/BioGRID) [PMID 32296183]; SCN3B (IntAct/BioGRID) [PMID 32296183]; SFXN3 (BioGRID) [PMID 22939629]; SGO2 (BioGRID) [PMID 26186194]; SGPL1 (IntAct/BioGRID) [PMID 32296183]; SHBG (BIND/BioGRID/HPRD) [PMID 15862967]; SLC12A4 (BioGRID) [PMID 22939629]; SLC14A2 (IntAct/BioGRID) [PMID 32296183]; SLC18A1 (IntAct/BioGRID) [PMID 32296183]; SLC2A13 (IntAct/BioGRID) [PMID 32296183]; SLC35C2 (IntAct/BioGRID) [PMID 32296183]; SOX2 (BioGRID) [PMID 34732716]; SPG21 (IntAct/BioGRID) [PMID 32296183]; SPN (IntAct/BioGRID) [PMID 32296183]; STT3B (BioGRID) [PMID 22939629]; SYNCRIP (BioGRID) [PMID 22939629]; THAP4 (IntAct/BioGRID) [PMID 32296183].
PLP2 interacts with TM4SF19 (IntAct/BioGRID) [PMID 32296183]; TMEM14B (IntAct/BioGRID) [PMID 32296183]; TMEM31 (BioGRID) [PMID 32296183]; TMEM51 (IntAct/BioGRID) [PMID 32296183]; TMEM79 (IntAct/BioGRID) [PMID 25416956, 31515488]; TMPRSS2 (IntAct/BioGRID) [PMID 32296183]; TMX2 (IntAct/BioGRID) [PMID 32296183]; TRIM25 (BioGRID) [PMID 29117863]; TRIM67 (BioGRID) [PMID 36215168]; VHL (IntAct) [PMID 17353931]; VKORC1 (BioGRID) [PMID 21103663].